# NADH to cytochrome bo oxidase electron transfer I

Organism: Mus musculus
Source: MouseCyc, ConsensusPathDB

Genes (53):
- Coxfa4 (cytochrome c oxidase associated subunit FA4)
- Coxfa4l2 (cytochrome c oxidase associated subunit FA4L2)
- ENSMUSG00000083380
- ENSMUSG00000111727
- mt-Nd1 (NADH dehydrogenase 1, mitochondrial)
- mt-Nd2 (NADH dehydrogenase 2, mitochondrial)
- mt-Nd3 (NADH dehydrogenase 3, mitochondrial)
- mt-Nd4 (NADH dehydrogenase 4, mitochondrial)
- mt-Nd4l (NADH dehydrogenase 4L, mitochondrial)
- mt-Nd5 (NADH dehydrogenase 5, mitochondrial)
- mt-Nd6 (NADH dehydrogenase 6, mitochondrial)
- Ndufa1 (NADH:ubiquinone oxidoreductase subunit A1)
- Ndufa10 (NADH:ubiquinone oxidoreductase subunit A10)
- Ndufa11 (NADH:ubiquinone oxidoreductase subunit A11)
- Ndufa12 (NADH:ubiquinone oxidoreductase subunit A12)
- Ndufa13 (NADH:ubiquinone oxidoreductase subunit A13)
- Ndufa2 (NADH:ubiquinone oxidoreductase subunit A2)
- Ndufa3 (NADH:ubiquinone oxidoreductase subunit A3)
- Ndufa5 (NADH:ubiquinone oxidoreductase subunit A5)
- Ndufa6 (NADH:ubiquinone oxidoreductase subunit A6)
- Ndufa7 (NADH:ubiquinone oxidoreductase subunit A7)
- Ndufa8 (NADH:ubiquinone oxidoreductase subunit A8)
- Ndufa9 (NADH:ubiquinone oxidoreductase subunit A9)
- Ndufab1 (NADH:ubiquinone oxidoreductase subunit AB1)
- Ndufaf1 (NADH:ubiquinone oxidoreductase complex assembly factor 1)
- Ndufaf2 (NADH:ubiquinone oxidoreductase complex assembly factor 2)
- Ndufaf3 (NADH:ubiquinone oxidoreductase complex assembly factor 3)
- Ndufaf4 (NADH:ubiquinone oxidoreductase complex assembly factor 4)
- Ndufb1 (NADH:ubiquinone oxidoreductase subunit B1)
- Ndufb10 (NADH:ubiquinone oxidoreductase subunit B10)
- Ndufb11 (NADH:ubiquinone oxidoreductase subunit B11)
- Ndufb11b (NADH:ubiquinone oxidoreductase subunit B11B)
- Ndufb2 (NADH:ubiquinone oxidoreductase subunit B2)
- Ndufb3 (NADH:ubiquinone oxidoreductase subunit B3)
- Ndufb4 (NADH:ubiquinone oxidoreductase subunit B4)
- Ndufb5 (NADH:ubiquinone oxidoreductase subunit B5)
- Ndufb6 (NADH:ubiquinone oxidoreductase subunit B6)
- Ndufb7 (NADH:ubiquinone oxidoreductase subunit B7)
- Ndufb8 (NADH:ubiquinone oxidoreductase subunit B8)
- Ndufb9 (NADH:ubiquinone oxidoreductase subunit B9)
- Ndufc1 (NADH:ubiquinone oxidoreductase subunit C1)
- Ndufc2 (NADH:ubiquinone oxidoreductase subunit C2)
- Ndufs1 (NADH:ubiquinone oxidoreductase core subunit S1)
- Ndufs2 (NADH:ubiquinone oxidoreductase core subunit S2)
- Ndufs3 (NADH:ubiquinone oxidoreductase core subunit S3)
- Ndufs4 (NADH:ubiquinone oxidoreductase core subunit S4)
- Ndufs5 (NADH:ubiquinone oxidoreductase core subunit S5)
- Ndufs6 (NADH:ubiquinone oxidoreductase core subunit S6)
- Ndufs7 (NADH:ubiquinone oxidoreductase core subunit S7)
- Ndufs8 (NADH:ubiquinone oxidoreductase core subunit S8)
- Ndufv1 (NADH:ubiquinone oxidoreductase core subunit V1)
- Ndufv2 (NADH:ubiquinone oxidoreductase core subunit V2)
- Ndufv3 (NADH:ubiquinone oxidoreductase core subunit V3)
